EBF1 (EBF transcription factor 1)
Homo sapiens, ChEA3 tissue library, prostate

Content: genes co-expressed with the factor in samples of this tissue

Co-expressed genes (300):
PDE7B, CYBRD1, LAMA4, GIMAP5, CCDC69, CPQ, ZEB2, CMAHP, PCDH18, ABCA8, IRF4, CDH19, WIPF1, LDB2, ARHGAP10, FYN, DAB2, ECM2, KCNIP1, FHL1, MYLK, ZEB1, TCF4, RUNX1T1, GPR34,
DES, DAAM2, PRRX1, NHSL2, HAAO, FOXP2, KDR, MEIS1, ESR1, PCDH12, TIAM2, LCP2, ANKRD44, LY86, SEPTIN4, RBMS3, ELMO1, PDE5A, FKBP7, ANK2, ARHGEF6, RCAN2, GFRA2, TRPA1, COL8A1,
C7, COL4A4, SCUBE3, PREX2, ITGA1, CSF1R, GEM, SULF1, GPRIN3, COL4A3, CCDC80, CC2D2A, RFTN1, HEPH, MEF2C, COL15A1, SOBP, CD302, FGL2, COL23A1, ADHFE1, AGPAT4, FGD5, SYNPO2, SYNE1,
PLEKHH2, SLC8A1, ITGA9, CDO1, JAZF1, PLA2R1, PDGFRB, PRDM6, CARD8, TMEM176B, PID1, RARRES2, MYH11, LARGE1, KCNMB1, AOAH, SERPINB9, RSPO2, LGI4, BNC2, DCLK1, RBFOX3, ZNF662, WFDC1, LRP2BP,
PIEZO2, KALRN, CBLB, ADAMTS2, EYA4, LMCD1, CRB2, SLIT2, AHI1, ZNF846, TRIM38, DYNC1I1, TACC1, GPLD1, COL14A1, JAM2, ZNF767P, ARHGAP15, SLIT3, FGFR1, ADAM33, PPP1R12B, DMD, COL6A3, ADCY2,
ABCA9, FILIP1L, IKZF1, CPXM2, DIXDC1, MAGI2, PCOLCE, ADAM28, PDZRN4, CPED1, PKDCC, FGD2, VIP, AOC3, EGFLAM, DLC1, DENND2A, RASGEF1B, LAT2, KIAA1755, RHOQ, MBD5, PRDM5, TRA2A, PXYLP1,
SCML4, COL21A1, SMTN, CHRDL1, NTRK2, BOC, HACD4, C1QTNF7, NRP2, EDNRA, SVEP1, LRRK2, ADCY4, CCN2, IFFO1, RHOJ, MYO1F, GNA14, GIMAP8, THPO, SYTL3, FAM149A, A2M, PDCD1, AOPEP,
DOCK2, SFRP4, TTLL3, CALD1, ANKAR, SPARC, IL11RA, GSTM2, CALHM5, PTPRC, PIK3CG, FCHSD1, FYB1, IRAG1, ZNF224, CARINH, ZBTB20, PKD2, CLK4, CD34, CATSPER3, LPP, ENTPD1, CYTIP, FMNL3,
CNRIP1, REM1, MFGE8, TPCN2, PLSCR4, TDRD3, STARD9, PARD3B, MTA3, SP100, SECISBP2, PDGFRA, LHFPL6, ADGRB3, COLEC10, BAZ2B, RORA, KLHL3, JAM3, CYP7B1, ITGA7, VSTM4, SHROOM4, HLA-DRB1, STX7,
RFTN2, BMPER, KAT2B, HLF, CEP68, SORBS2, TRANK1, PLEKHG1, XAF1, FXYD6, SCN7A, RP11-33B1.1, COL3A1, ABI2, DDX60L, PKD2L1, MYO1G, SOX5, ZNF333, PNISR, RNF149, CD180, ALDH1L1, ATXN1, GGTA1P,
CFLAR, INMT-MINDY4, RBPMS, CYYR1, EMCN, CCDC191, PBX1, GGT5, CCDC178, PALLD, AMT, FAT4, RUFY3, KLF8, PCDHGB7, ZNF655, TNS1, IGF1, COX7A1, RP3-369A17.6, C3orf70, TSHZ2, LRRN3, GIMAP4, LOC102724594,
CD93, KATNAL2, RBMS1, ABCA6, ITIH5, ZFP2, AKAP19, HIC1, GPRASP1, VCAN, TBCK, HLA-DOA, MAPK10, RSPO3, SORBS1, FBXL5, PARP8, PCSK7, CACNB2, THADA, ZNF483, LRCH3, NPHP3, HCLS1, PLXND1
